Organism: Homo sapiens
Source: Probes & Drugs

Targets (4):
- MAOA (monoamine oxidase A): biochemical pActivity 4.4
- FUCA1 (alpha-L-fucosidase 1): biochemical pActivity 4.27
- FTO (FTO alpha-ketoglutarate dependent dioxygenase): biochemical pActivity 4.05
- MAOB (monoamine oxidase B): biochemical pActivity 4.26

Compound: CHROMONE
